KLF6 (KLF transcription factor 6) (part 1 of 4)
Homo sapiens, TFLink, small- and large-scale evidence

Targets (12493):
EIF2S2, PALM2AKAP2, HK1, FXYD2, MAGOH, WDR43, TRAPPC12, JSRP1, ARMC2, PTCD2, SYNE2, SP4, PRPF40A, TRAPPC9, OGG1, ATF7, ZNF302, CORIN, PRSS23, GCSH, GSTO2, DENND1B, URB2, TAGLN2, FZD6,
CAPN2, PIGV, TMEM8B, APEH, RILPL1, ZNF500, U2AF2, LNX1, KLHL10, WDR37, GPR160, BCAM, NPY1R, SUMO3, ZC3H8, IRF2BPL, S100A13, BSG, CLDN3, ZC3H13, MTFR1L, PRR14, SYNC, PARVB, SNAPC3,
RPS26, ARL6IP1, FUT4, SCD, TRIM6, NMB, KDR, RBMS1, RASA3, RPLP0, DNAJC27, COA8, CYP2E1, MEX3D, PDIA3, GJB1, PLEKHA6, CERS2, MAPDA, KATNBL1, MMP13, ZCCHC24, NOSIP, TMBIM1, ZNF837,
SLC39A2, BORCS6, ERAP2, NME1, ZKSCAN7, ITGA10, LHFPL4, ETV7, SREBF2, METRNL, MZF1, MYO9A, RFC4, NDUFA13, PHF11, ZNF384, PRODH2, SSB, PIGG, PTRH2, ADRA2A, PTCD3, PRKD2, BCL2L15, GREB1L,
BBS12, TLR3, SWAP70, NT5C3A, SH3BGRL3, NFYC, DMXL2, FAM162A, MAGEB18, SUPT4H1, VWA1, NECAB2, VPS4B, ADAMTSL2, DAP, ZNF770, ZRSR2, TACC3, GABPA, LTBP3, MAP2K1, DCTN2, STRN, MOCS3, METTL3,
RNF4, PROCA1, TSTD2, SLC30A5, MRPL30, MAST4, RPS23, TRIM28, POLR3B, BAK1, EPHA4, HAGHL, ALDH2, COX16, LBR, GBF1, IRF5, CDK8, OSTC, LMNB1, KNSTRN, CYP2S1, KARS1, GRHL3, HELQ,
EIF2S1, MAN2B2, THBD, DAAM1, JRK, RAB20, PRKCA, CKS1B, HINT2, MILR1, MYBBP1A, WNT7A, ZNF416, DNM1, RALGDS, ERCC6, MICOS13, ALOX12B, ATXN7, SRD5A3, VWA5A, NBPF1, TYRO3, PPARGC1A, ZBED1,
KCTD20, GLIPR1L2, FAM241A, RASEF, EXD2, TLK1, TTC31, DEPDC5, TNPO1, NUP54, RACK1, PRKAG2, NR1H2, KLHL23, NUP133, BTBD9, DHRS4L2, GHR, CDK16, ZNF689, NSL1, REX1BD, MKI67, MAGI2, FTH1,
HSPA1L, SENP3, ACTG1, RPL4, SLC35A1, KCTD6, CEP350, NKTR, RCN2, KIF3C, DFFA, INHBE, MTRES1, TRAF3, NEDD4, ACKR2, SORBS3, LRP6, SLC26A9, HASPIN, PIERCE2, HNF4G, FUOM, RYK, SACK1D,
TMEM38B, MRM2, SRARP, PMEPA1, MRPL50, WTIP, USP38, NDUFAF6, TRIM74, TUBA4B, ZNF813, MRPL16, CSNK1D, CWC15, FANCE, EPDR1, DNAJC11, SEC16A, HERC1, CCDC28B, BAIAP2L2, DUSP8, MT-ND5, DHRS4, GART,
HSPB6, EIF4G3, SACS, ACTR1A, RPS19BP1, ZFP36L2, MADCAM1, CCDC167, TIMM23B, CNOT2, INCA1, DCDC2, YES1, CENPB, SPATA1, MRPL19, LPCAT2, NACA, MPPE1, PWWP3A, FAM168B, KCTD1, SLF1, CEACAM7, PPTC7,
SLC41A3, LOXL2, RHOT1, MCOLN3, RAP2B, RHPN1, PKN1, YY1, B4GALT6, COX8A, ZNF419, SYT5, STK32A, RIN3, WBP2NL, GSR, IL40, CDC45, TXK, SUSD6, UNC93B1, ZFP91-CNTF, SLC26A6, MINDY3, ATF7-NPFF,
RPTOR, SYNPO2, LINS1, IMPA1, RHEB, IFT74, TNFRSF1A, FCHSD1, FASTK, SLC1A5, CD63, PPP3CB, IPO5, SCAF8, DTL, BPNT1, G2E3, OPRL1, MSL1, CLASP2, GAS2L1, FOXJ3, PTP4A3, REPIN1, ATG9B,
RPS6KA1, PQBP1, PCDH17, DYNLT4, CCDC91, LZTR1, GPR146, KCNH8, PATL2, AK1, RABL3, GGCX, C2CD5, SLC16A5, DERL3, ACBD5, NFYA, ZNF32, RPL28, SACK1B, DPM2, DNAH3, COMMD3-BMI1, UST, DHX30,
SNX22, CAV1, FERMT1, YKT6, LCMT1, RPL10A, NAGA, CITED2, KIAA1328, ZMAT2, KHSRP, CARD10, DHRS13, GOSR1, MRPL20, ZNF346, KCNB1, PPT1, ZNF304, OSBPL11, FOXB1, ZNF737, COMMD3, ZNF672, CNOT10,
SCEL, HNRNPUL2, RBM4B, CSAD, RAB11A, NMT2, TRIM29, RNF167, ZFP69B, H2AC20, GAL3ST1, DIDO1, SF3A3, UQCC5, BRINP3, CCDC32, SPDL1, ATP5MK, CYP3A43, C5, TAF7, CUX1, FHOD1, CLN5, TRBJ2-2P,
ATOH8, GLI4, SEMA4G, CPSF1, POMP, DPF3, DCAF11, MEST, SPIN1, ATE1, MTLN, MAL2, NCBP1, TOP2B, PYURF, A1CF, POLR1H, CHD3, BRME1, ZNF865, EMILIN2, SLC9A6, SPART, SPA17, LRRC58,
SNUPN, ZNF286B, MTDH, ZBTB45, TMEM120A, RPSA, ELP1, SLPI, ATG10, STX10, ACSL4, RPL12, KIAA0825, HSPA1B, PNN, CPNE2, ZDHHC2, RASGRP2, RFX8, SAYSD1, BCAN, SLC25A3, CR2, LRRN1, NTNG1,
RUNDC3B, BATF, CENPW, FMR1, DIAPH1, PITRM1, NKAIN1, MSLN, TLNRD1, LRRC57, TLE6, SAMD5, WIPI2, TPCN2, DUSP6, MAB21L4, SLC50A1, SMS, CETN2, LLGL2, COL8A1, PPP1R9A, ASDURF, KLF6, CDNF,
STARD4, LNX2, NUDT7, NR2F2, APOBEC3B, MBNL1, LRIF1, HMGN2, HFE, RNF114, ETAA1, C7orf25, SLC25A26, KLRG1, BATF3, IRS2, SACK1F, PFDN2, RABEPK, PRPF39, ALB, SPATS2, LEPR, RB1CC1, NRXN2,
ENTR1, PCMT1, COQ4, GMIP, PUS7L, KRABD2, PTOV1, TXLNG, SEMA4F, PAM16, TBX18, CLGN, MAPRE2, AKAP19, TAPBP, HSPA4L, DUS1L, SPATA24, NDUFS8, NCOR1, CALM2, CYSTM1, PROKR1, RHBDF2, EVC,
NDFIP1, FAM177A1, EIF2B1, LGALSL, DZIP1L, PARL, QPCT, ST6GALNAC1, RPS6KA3, ATG16L1, NOC2L, L3MBTL2, MARCHF3, ITPA, NOTCH1, SQOR, CDKN3, TCEAL9, RCCD1, ETS1, LAT2, RRAGA, CDA, ILDR2, FSCN3,
RTKN, CST3, GALR2, RBFA, PHLPP2, CUL7, BOLA3, SOST, PAPOLG, KANK2, CDC42EP2, SLC38A11, CD151, KBTBD4, REXO5, CD2BP2, ANG, CLCN5, C22orf46P, SOX15, QTRT2, MAK, ZSWIM8, MINPP1, NDUFA9,
OSBPL2, RCAN1, DRC10, CCDC12, DCTD, MAPKAPK2, SLC27A5, GATA2, ADAMTS14, ZBP1, FAM117B, CSRP1, CNPY2, TRIM2, ZNF324B, SLC37A1, BBIP1, PXN, SIVA1, GALK2, CLDN25, TTC22, RTCB, RPGRIP1L, HAUS4,
HTR1B, VPS37D, RILPL2, TTC9, ARL4A, XAF1, ALDH5A1, CDC25C, TUBA4A, MARVELD2, POLR3E, DLC1, RHBDD1, MRPS17, LOC112694756, EEF2K, ATP5F1B, VPS52, OXSR1, MRPL2, LYAR, FGG, NANOS3, PGBD2, SPTLC1,
PI4KA, GRSF1, TRMT13, ATP2A3, STXBP4, TMEM106A, DCUN1D3, SRR, CEBPA, MT-ND4L, TTYH3, ENAH, GNB2, PLPPR2, DRAP1, ATP6V0A1, TGFBR3L, RAB37, EXO1, CSTF3, NOTCH2, RNF19A, TRAIP, CNNM2, RNF26,
RUSF1, TVP23B, FUCA2, ZNF766, FAM76B, ZMAT1, METTL15, DCTPP1, ZBTB42, SALL1, SYNCRIP, PAAF1, PDHX, BBS7, HS1BP3, MASTL, ARMCX5, B3GNT2, PAX9, ZNF668, MTARC1, PRR13, INPP1, RPS16, MRPL46,
SLC35A4, DLK2, LDB3, C17orf67, TMSB4X, IGF2BP2, ACOT11, TRMT2A, ZNF519, PRRC2B, KIZ, FAM50B, WFS1, ZNF888, CNTROB, STAT2, ZDHHC1, SAC3D1, COIL, MRPL53, KDM5A, MYL6B, UNC119, ZBTB14, UBXN11,
TNFRSF12A, BIRC7, ABHD2, HDAC1, COPS7B, TNRC6A, PPM1J, CHD1L, CD82, WTAP, TBCEL, DCUN1D5, TSSK3, IKBKE, RNF44, VILL, ARID5B, YTHDC2, MCL1, MED6, C19orf25, KCNC1, TMEM128, ZNF497, DDX51,
BRD7, PCMTD1, L3HYPDH, MEA1, TMEM186, SSR4, FSD1, NUP210, PDRG1, CCT8, ZNF263, EEF2, TRAV5, ALG8, PASK, ZNF571, NME3, ATL1, THUMPD1, KCNH3, DDX24, SLC25A14, PIH1D2, VPS33B, PGD,
TSLIG2, PTPRN2, KIRREL1, TOR4A, SPTBN4, OST4, TPR, KLF5, TTC34, ELP6, CYC1, ZNF462, ZNF407, HEBP1, SHISA5, MAML1, EPHA1, SLC35E1, NFIB, RCE1, MRI1, UPRT, SMYD2, MKKS, LGALS3,
NDUFAB1, ECPAS, ZNF658, MAGED1, ASPSCR1, SPMIP4, LAMTOR2, MED4, MOV10L1, PRR16, TYK2, TSNAXIP1, ZNF774, PGF, NPC2, DEMA1, GATA3, P3H3, ABCC5, TRAPPC5, METAP2, GTPBP1, PSCA, RBBP4, CDR2L,
ZNF195, ASCC1, SUPT7L, TTC38, ANKRD42, SPOPL, SEMA4B, DPH6, ARHGAP12, DUSP9, TMED1, KCNAB3, ARAP2, CH25H, PLIN2, C1QL4, FKTN, RYBP, ACTR3, ADM, SENP6, ZFYVE1, DDX43, STRN3, C19orf73,
TUBGCP3, TSLIG3A, LIPT1, SMIM20, HSCB, RFC5, ZNF280C, MUL1, ARSF, CEBPZ, MELTF, CSRP2, GPX3, HNRNPA0, CENPO, LHB, GFUS, SOCS7, CHIC2, BCLAF1, LHX1, UBE2A, RRAGC, LATS1, RIBC2,
C18orf54, ILKAP, ZBTB34, AP4M1, USP53, C6orf47, GRB2, ZNF215, HNRNPL, PRXL2A, LPAR2, MGAT4A, TRA2B, PIP4P2, ZNF496, DUSP10, NAB2, KAT14, PITPNC1, TGIF1, RETREG2, ADAM9, GTF3C5, ZNF197, TSR1,
ARMH4, ORM1, CBX1, EVI5, MRPL15, RTEL1-TNFRSF6B, SCFD1, CHAC2, METAP1, C14orf119, MOB4, EFNA3, DICER1, RPL3, TBC1D9, LEKR1, CFAP221, KLHL17, HYAL4, HSPA12A, SGCE, ITGA2B, PLSCR3, APOL2, EMG1,
ZNF33A, RPL19, MON2, GRXCR2, NEIL2, CLK2, N4BP2L2, EIF2D, RBM8A, LRPAP1, CXCL1, HSP90AB1, CBR4, RAB3A, TXNRD1, ZBTB5, SIK3, IL7R, TRBJ2-4, SMARCB1, ZFP69, BRD10, SLC43A2, ASPHD1, SCAND3,
HOOK2, TRAM1L1, VKORC1, KRTCAP3, CCDC77, CDH22, PDK3, SUCO, CDC20B, SINHCAF, TMPRSS3, ETFRF1, TAS2R14, EXOSC7, CDK18, SUGT1, DDIT4L, KIN, XRCC5, AP3S1, YME1L1, DOC2A, TUBA1C, WDR12, ITSN2,
TENT5A, NT5DC2, GPHRB, SLC35F6, EIF2AK1, DUSP14, RHOBTB1, SCG5, C8orf33, FBXO17, PRRT2, PFN2, CACFD1, SDR42E1, EFNA5, LXN, FUT8, STMND1, CCDC25, HOOK1, RAB11FIP3, DUSP23, PELI2, BRI3, GAREM1,
MTSS1, SRM, DCAF7, CCL24, CHRNA5, SAMD4A, IGSF9, ARHGEF10, DYNC2I1, SENP3-EIF4A1, IRF7, TUBB4B, WIPI1, ADI1, STX1B, STK40, RPL26L1, POU6F2, MUC1, ZSCAN22, DELE1, PLPP4, RPS24, CC2D1B, FAM110B,
KIF1C, KIF20A, BPTF, NOMO3, FKRP, NCS1, SCN4A, SNAPC4, SOCS5, ZNF425, ZNF326, LRP5L, SRCIN1, NHSL1, ATP6V1G1, FZD3, SACK1G, SMU1, INTS2, RGL1, KLK6, NCKAP1, OTUD6B, CTC1, RPLP1,
ZNF224, FUZ, FAT1, PPFIA4, CTTNBP2, MRPL58, TP53INP1, RMC1, CIAO2B, LDLR, ZNF33B, TMEM62, NAA38, ASB8, ZNF793, PHLDA2, ZNF598, SGK1, TNFSF13, METTL16, RAD51B, C12orf57, ADGRV1, ATN1, TUBAL3,
VARS1, PSTPIP1, SUGCT, TRIM31, DYNC1I2, ZNF761, TANGO6, FAM53C, KIAA0319L, STAR, BCKDHB, BSDC1, MSRB3, EI24, THOC3, TMEM106C, SPIN2B, PFN4, HMGB3, IFT38, ORC2, ECT2, FKBP10, EMP3, PCDH12,
ZNF627, LRP2, MRPS15, RNASEH2C, RAC3, GAS2, ICA1L, CDCA7, IL13RA1, WWTR1, HMOX2, CNOT12, PTS, ARFGAP3, CCDC121, SLC1A1, ADNP, EDF1, NABP2, ADAMTS9, AASDHPPT, TECR, HECTD4, SLC39A3, COMTD1,
NOL11, ZNF440, USP37, TMEM37, CA10, SCAMP3, CEP120, METTL4, PRRC2A, RAVER2, ZNF141, VEZT, ZMIZ2, TNFSF15, TMEM43, EXOC3, ZG16B, PAGR1, TUT1, PHLDB3, ZNF181, PGCKA1, PRKACA, ZNF30, GDF15,
HJURP, GAA, ZNF77, RAPGEF5, USP24, EPS8L2, AMFR, IL34, THOC2, ZNF26, SULT1A1, HERC3, FABP1, MRPL21, CFAP206, RSPH1, VPS25, FKBP9, TFDP2, TRBV7-6, CYB561A3, PGM2L1, APOL1, PDXK, SPATA18,
HLA-DPB1, RNPEPL1, SERPINA1, ZCCHC18, ORAI1, ARHGEF11, TNK2, CAMKMT, USP22, PNPLA3, SH3PXD2B, ADRB1, FAM81A, AKR7A2, RARG, PIK3AP1, AGO3, NTAQ1, MTRR, ZWILCH, FLII, RBX1, FAM131C, SNF8, DENND1A,
MPND, RTKN2, TYMS, PRDM2, DUS2, EPB41L5, MLLT6, PAAT, PDSS1, FBXO7, WDR24, AIG1, DYNC1LI2, IL12B, RBM23, INSRR, HYAL2, GABARAPL1, PPP1R3D, REPS1, TRAJ61, ARHGAP23, WDR27, MAP2, CDK2,
ELMO2, DNAJC18, CUEDC1, PRKAR1A, APOLD1, RAP2C, ZNF529, HGD, HMGA2, TMEM65, ABCA3, UBALD2, E2F3, NRGN, EDC4, DHX37, MSC, SLC25A36, SDAD1, SERGEF, KAZALD1, SYN3, LDLRAD1, PWWP2A, LRSAM1,
IPO9, USP32, XKR6, TMEM168, PSME2, NINL, SPIRE1, TMSB10, MYRF, TASOR2, KRTAP2-4, FLOT1, SVIL, RAD1, ATP13A3, KLC3, SPTB, MIF, ZBTB39, CGAS, NDRG3, EGLN2, CACNG6, PLEKHO2, MTA3,
AAAS, INO80E, GEN1, CLCF1, EIF3J, NICN1, SGSM2, SPOUT1, PDE4D, SLC17A9, IQCN, SFR1, ZBTB12, ATXN1L, LRRC4C, ZNF611, SBK3, ALDH4A1, C6orf136, UCP2, C22orf23, DCBLD1, MEX3A, RSL1D1, TXNL4B,
P4HA2, ARB2A, KIAA2013, GTF3C6, BMAL2, FECH, C1orf159, FBXO34, GPR108, H2AC7, WNT10A, CYP2R1, TNKS2, OFD1, RAPGEF6, ERP29, RNASE4, PCGF2, SH3BP1, CARD19, GABARAP, DTD1, SH2B2, BORCS8, DRC3,
ZNF687, ZSWIM1, AHSA2P, TAF4, TBC1D1, LRAT, TRIT1, KIF12, SLC39A7, RIOX1, SMIM8, HS3ST3B1, UQCRB, FAT3, EIF4A1, SS18L1, MBNL3, INAFM2, SLX4IP, ARMC6, BCL11B, TSPAN31, CACYBP, LIMS1, IFT80,
GUCD1, PPP1R35, COPS5, MPZL3, ARL8A, ENSA, CCDC134, GUCY1B1, MSANTD4, MLH1, PDE7A, MT-ATP8, DNAJA3, SLC35B3, SPEG, NME2, CYB5R3, DAD1, EHF, EXOC4, GPAA1, JAK2, ESRP1, DERL1, EIF2AK3,
DENND6A, NDOR1, CMTM4, THRB, GADD45G, FCRL1, CYB5R5, RNF212, IQCE, CADM2, GSTCD, CCDC122, MAPK1, SYNRG, RAC1, ERCC6L2, PPAT, STMN1, DIS3L2, APBB1IP, DRAM1, CSRNP1, STRA6, VAPB, TATDN1,
SERTAD2, FPGS, EEPD1, PAK1IP1, SAP30, B3GNT4, EPHA2, NUS1, AMZ2, VMAC, PPP3CA, VPS26C, TARS3, FNBP4, ARID3B, TECPR2, PREPL, ADH4, TTL, CAST, RNF141, SPECC1L, ZNF587, MRPS34, ACP2,
RNF166, TMEM141, FAM53B, CAV2, TRIM68, PLXNB3, PPP1R14A, C20orf204, ELAC2, HAUS1, CGRRF1, PABIR2, ZNF432, RNASEH1, SEPTIN11, GOLGA8B, RPAP3, FBXO6, LSM14B, ART5, PEX16, MT1F, HECW2, CCDC87, CD1D,
TBL1X, DGKQ, SOX13, GOLT1B, TPMT, GSTM3, CXCL5, TTYH1, CFAP69, SH2D3A, AVL9, ADAMTS6, RBM34, ANKRD54, KDM4D, RABAC1, CD99, KIF22, NAPRT, ZNF512B, MALT1, NASP, PDIA4, CCDC181, SLC25A6,
SKIC3, CRTAP, CYFIP2, TAB2, MZT2B, FAHD1, ZNF736, AFAP1, KRCC1, ATP7B, CNEP1R1, SLC44A4, SESN1, HNRNPC, SEMA3G, VPS11, NECAP2, RABEP2, GDAP2, HSH2D, GGA3, SLU7, CRIP1, DLD, DDX23,
ATP1B1, C2orf76, SORT1, ESYT2, HARBI1, SMYD5, UTP11, ELAVL1, TUBG2, NRG1, FAM43A, PER2, PACRGL, GPATCH11, HEXA, SLC6A12, HDGF, SEPTIN10, HKDC1, ITGA7, FKBP15, TMEM201, CELF6, ATXN7L1, PRKAA1,
ZNF675, CELSR1, C19orf53, ABR, BRPF1, KIF3A, MTCL2, MTAP, CFAP276, SCARB1, TUBG1, PLEKHG3, EPHB3, SERPINB1, PEMT, DYNLRB1, RAB34, CBLC, PTBP1, PADI1, LSM10, PSMA3, LAPTM4B, KCNH4, UIMC1,
MFAP1, H2BC3, PTGR2, ARPC4, AMMECR1L, AFG1L, SPNS1, ERBB2, CSPP1, CSGALNACT2, DNPH1, CRADD, RAB11FIP4, LCORL, RAB26, TCAF2C, SHFL, SNORC, ZC3H14, DCPS, BTBD6, UGT2B10, ZNF565, CAMK2N1, GJB4,
ARPC4-TTLL3, DUS4L, LAMB2, SAR1B, SEC24D, POLR2J3, KIF21A, FIS1, ZBED8L, MTCL1, C5orf24, RNF38, MYB, EED, MAP2K2, LTBP2, OR4A16, ITPR2, MCEE, VDAC1, TIA1, SLIRP, BMP6, NBDY, GOLGA5,
ANKMY1, C2orf81, CREM, PHOSPHO2, MAMDC2, PDE12, RNF224, HCFC1R1, RIPK3, SLC25A30, ETNK2, NT5C, FOXM1, DNAJC5, ZNF48, IK, DEAF1, SERPINA5, S1PR1, APH1A, PIPOX, PIEZO2, LINC03040, CRAMP1, RBM19,
SF3B6, IMPDH1, OLAH, MYL6, LIN28B, ZC3H7B, DZIP3, SMIM10L2A, CCDC120, APBA3, BCAR3, CCDC85A, SCAF4, PAN2, JHY, SRF, ADIPOR1, IQSEC3, ESRRA, TAF1, GSN, GET1, SLC33A2, VMO1, RAD51C,
SARS2, CLCN7, PPWD1, FLAD1, PRELID1, ARCN1, MND1, USP40, ABRAXAS1, PPIP5K2, F13B, PSD4, MRPL43, AZIN2, CRYM, TAS1R1, INTS1, TYW1B, RPL36, SSH2, LTC4S, ZBTB33, SIN3B, AGBL3, MARK1,
PCDH7, CLIP1, TTI2, ARRDC2, PPP1R15B, NAA15, CDK5RAP2, ZSCAN9, TACO1, RAB3D, TIFA, NUMBL, ZNF597, SLC13A5, ALKBH7, C19orf38, RBAK, SULT1C2, CLDN9, KCTD5, UQCC1, INKA2, ACVR2A, PCMTD2, PPP4R3A,
SLC35E4, MSANTD3, UNC5C, PCNP, MORF4L1, PSENEN, ICAM3, ZNF75D, AAMDC, SSR3, CS, LAP3, WRAP53, VSTM2L, GPANK1, CALD1, CTR9, ZNF669, KMT2C, CFAP184, RHOBTB2, GFI1, FAM151B, RELCH, MRPL18,
TRAM2, SNURF, SUPT5H, COBL, AFF1, TSPAN5, DLL4, SUPV3L1, DNMBP, LDHD, ARFGAP1, NEO1, ITIH2, RGS16, TIAL1, GTF2I, KLF13, SIGIRR, CYP46A1, PPID, ARC, TUT4, RNF39, CTDP1, PLEKHM3,
ATP5PF, RUFY3, CTHRC1, CTU2, FABP5, SLC44A1, AXDND1, FAAH, MFSD1, CES5A, EIF4A2, SLC4A2, MUS81, WDR91, CAMK4, NCAPH2, SETD1B, SNAP25, DNAJB1, CEP95, SHBG, ATF7IP, TM2D3, L3MBTL3, MBTD1,
MYO1E, PITX3, PRKAR2A, EIF3M, ZNF276, TLE4, ATRAID, PSMB4, GGT7, LUC7L2, HEATR3, AGGF1, IRF3, MFAP3L, NANOS1, NR0B2, NOP53, SERPINE2, LSM14A, FOXO3, APOC2, PDZK1IP1, ADISSP, MORN3, SUSD1,
LARGE2, UBE2E2, SERPINA3, MUC5AC, NUP37, KANSL3, PLCB1, GNA11, TEX9, DHCR24, SIX1, CAVIN1, PIGO, PHAX, FMNL1, SMIM35, KCTD16, TCTA, LRP4, ECE2, PFDN5, USP13, PLK4, CTCF, FARSB,
TNFRSF10D, HSPH1, SLC34A2, KCTD18, SEC11A, KDELR1, TBX3, LEPROT, KLK8, TRAV13-2, EMC10, GATA6, HDAC11, ZNF580, MX1, SMNDC1, TSLIG3C, GLE1, JAK1, CRKL, SKA2, UNC119B, EPHA6, MDH1B, PGGT1B,
CHST7, EHD1, AMHR2, MCF2L, ZNF714, CTNNB1, RGS2, HPS6, TLN2, ANKRD46, PIK3C3, KIF18B, RPP14, SLC9A8, CREBRF, DCAF8, SNX19, MPHOSPH9, HUNK, EVL, MARVELD1, CREB3L4, PIF1, ZNF605, INTS15,
FAM47E, DDB1, ZNF436, C1orf116, PSMB2, CCDC86, FBXO5, PIGU, SH3BGR, CACNA2D4, TRIP13, ATRIP, NOLC1, CUZD1, FAM184B, RCC1, DCXR, ABI3BP, PEG10, ANKRD2, TBC1D4, AREG, VPS37C, STX8, ZMYND11,
ISCA2, TMEM185A, ZNF133, FBXO21, SPATA20, KCND1, RBP7, ORAI3, AARSD1, SWT1, SCNN1G, STK38L, PATJ, MAP3K2, MTMR11, RASSF9, ZNF706, KAT8, DBR1, LANCL1, VPS45, CHP2, WASF1, CEP63, SMPDL3A,
OSTM1, CSTF1, SLC49A3, MTHFD2, VIP, MACROD1, FBXO48, RRP1, RBM15B, AQP11, TPRG1L, PPARG, ABCA7, MGME1, ADGRF3, SH2B3, SECISBP2L, ICE1, TNIK, ALKBH2, DDX10, PRC1, APLF, AK3, ERCC5,
STAM, CNOT9, E2F8, TOMM6, ZNF613, EMC4, MYH8, TANGO2, KIF13A, SERBP1, MYO5C, CARMIL1, LACTB2, MCM2, SLC16A2, TSSK6, ARHGAP10, TBC1D22A, ARPC3, NME7, ARHGAP40, TRAPPC13, BRAT1, MLKL, PSMD8,
CLIP2, SLC10A3, ZNF764, PUM3, TFEB, FAF1, TBXAS1, SRPX2, CCT5, LTK, MRPS21, B9D1, MC1R, SLC6A20, SNAI2, ZER1, IKZF2, MORF4L2, CAPRIN2, PSME3, CEBPE, TCF25, CD74, OPLAH, KLHL34,
DPH3, RNF2, MYEOV, PHF13, GNA12, INHA, PJA1, TCAP, TRAC, ZCWPW2, SACK1H, DMTF1, ANAPC11, CCDC106, ALG10B, DNAJC2, PPP1R12B, IL1RAP, SMIM10L2B, COPS7A, CISD3, NKD1, NRN1L, TTC27, AP5M1,
DTYMK, AP1G1, AURKB, SRPRA, CDKL3, B4GALT5, SMIM10, PLCH1, SRRD, BPHL, VSX1, EP400, SYN1, EXT1, LGALS3BP, MRPL3, SCAI, ZNF816, SRSF3, ELOVL2, TMEM178B, TPM3, TP53TG5, FRRS1, NARF,
PRXL2C, CHPF, RIDA, C15orf61, PARP11, IFT122, PUS1, ARPC1A, TLE1, TSPYL2, G6PD, NSUN2, ZNF44, ACADVL, SHC4, TMEM273, SNRPD2, DCTN6, PLCD1, STRIP1, TFCP2L1, ZDHHC4, RIN2, ATP2A2, PLOD2,
H2BC15, EBNA1BP2, SF3A1, ARRDC3, SYNDIG1L, AOX1, MOB3C, PKP2, SOD1, DNAJC8, MEX3C, NECTIN3, ALCAM, TMEM222, ZCRB1, RNF113A, PCDHAC1, NPM2, SMAP1, MRPS12, SRPRB, DIPK2A, CDC42EP3, ATP11A, KLHL4,
NAA35, KLHL24, TMEM243, EVI2B, SFMBT1, MOSPD2, ZNF644, UGT2B4, CHMP7, TCF7L2, MINK1, TSC2, UFL1, ERICH6, PIGM, ZNF599, NBPF15, SASS6, DAB2IP, LAMP3, CLBA1, ANKRD40CL, PPP5D1P, STYXL1, MBL2,
ACER2, LRRC71, CDC23, JUNB, ZNF488, TMX1, NR4A2, EFHD1, CTNNBIP1, USP31, ORMDL3, PEA15, POLE3, GTF3C2, VARS2, USP36, ST6GAL1, MRFAP1L1, TBC1D32, RPS27L, DDX31, NDUFB1, MXD1, CEP104, COPZ1,
MAU2, DNAAF3, OGFOD3, SNTB2, TMPPE, PPA2, SPECC1, MSN, RPP21, COLEC11, ANAPC2, MMS19, SECTM1, CES3, SCCPDH, CCDC102B, THAP7, PLEKHF2, APOL6, BORA, TMEM256-PLSCR3, ADD3, FLYWCH1, FASN, RPL18A,
GNS, FANCA, IL10, CDK14, ZNF449, FASTKD2, KRT10, MIS18A, NPHP1, SAMHD1, MBOAT7, SBNO2, TAF6L, FAM193A, EMD, PPP6R3, PPP5C, TUBA1B, CFAP263, DPH7, PLXDC1, COL6A1, ATG4B, ZNF620, TTLL3,
HGSNAT, SMIM14, MVD, ASB13, EML5, ZNF229, PCBP2, RASSF6, MESD, FNIP2, H1-10, MMP24OS, SPAG16, PDE4DIP, MT1X, EPM2AIP1, EIF4E2, ZNF200, GNE, LRRC4, NKX3-2, STK26, MTPAP, CNKSR1, SMIM30,
SMPD1, SPRYD3, PAOX, PELI3, ZC3H7A, CNNM4, KIF16B, HADH, IL32, CD109, PUF60, INTS13, INTS6, DPY19L1, TIMM17A, TSPAN15, GATAD2A, TCHP, KLHL25, CHURC1, KLHDC9, ABCA1, POLR2F, MAP1A, OSBPL7,
RAD21, MRPL37, DNAI1, ZNF446, SCAP, GFPT1, SRGAP3, EEIG1, MAP1LC3C, MAN1A1, PTPN12, ALDH1A2, QTGAL, TAMM41, RALBP1, EPB41, CISD1, CORO1B, GPX2, CHEK2, RPL17-C18orf32, SNRNP48, MED7, IL31RA, CAMK2B,
GNG11, PARS2, PLAGL2, WARS2, PODXL2, PGAP1, AKR1A1, TLL2, ATXN1, RPL41, SLC22A23, SDC4, FSBP, GABPB1, ZNF174, SLC25A21, ABCC2, SP6, IQGAP1, PFKFB2, ABHD3, IFIT3, CTSD, KCNK1, SLC16A6,
ROCK2, ETFBKMT, RASGEF1B, WHR1, PCSK1, RPL17, KLHL12, TMEM127, RPA3, TUBB8, ZNF451, SLC30A4, PLEKHM2, GLMP, ZFYVE21, GPR132, CPLANE1, PAK2, MLLT1, SNRPD3, TMEM68, FAM222B, MRS2, BORCS7, CFAP74,
CCDC142, AIF1L, CMTM7, LRG1, TBC1D17, CD46, COG8, SLC2A9, UBE3B, ZBTB1, TRAF6, ACIN1, OSBPL8, GMCL1, GMEB2, TIMM44, CSKMT, TRMU, FKBP1A, HMSD, IPO4, FZD5, USHBP1, RNPS1, FSIP1,
KDM8, SSBP3, LMLN, ABLIM1, EIF2S3, SPIRE2, ENDOG, SARS1, ENTPD7, TIMM8B, SNRPD1, SLC35B1, RAB13, UBE2J1, MAPK13, ZNF404, MRPS22, UBXN2A, PLEK2, AP4E1, PUS10, TXNIP, RCOR1, NDE1, SYS1-DBNDD2,
L2HGDH, IGSF3, CDKN1C, PCYT2, CCDC174, SFXN3, KPNB1, UBE2L3, TNFAIP2, RBM5, SUMF1, GCHFR, NFAT5, HUS1, BAG3, NEIL3, CHCHD6, MRPS23, SERP1, CD59, MST1R, HTR5A, SRGAP1, DCAF4, PITHD1,
USP21, SSPOP, MSRB1, PANO1, ZNF41, LHFPL5, TFAP2A, GBP4, YPEL5, EOLA2, PCBD1, KCNN1, UBOX5, ZNF317, CPEB1, PTGES2, VSNL1, SHOC2, SH3RF1, RMND5A, ZNF555, TMEM129, RPRD2, ITM2B, INF2,
C12orf76, EEF1E1-BLOC1S5, HARS2, ZNF700, FAM107B, PEX14, SLC6A15, SUGP2, FAM20B, RGMB, DOCK9, GNL2, CXCL12, COL6A2, SMAD3, TRAV18, TMEM38A, PTEN, ZMYM5, ST8SIA6, TAOK2, ANKRD1, ZBED11, PRR3, FLCN,
MFSD2A, ZNF468, ZKSCAN8, SNX17, PPIL2, MARS2, BPGM, CWF19L1, PKIB, LMCD1, TMEM221, PLEKHA2, ARIH1, CITED1, KIF14, LRRC20, ENTREP3, CBX8, AURKAIP1, NLK, LIME1, WHRN, BAIAP2L1, PPDPF, SLAMF8,
SPRING, C1orf210, EXOSC5, CYBA, FOXRED2, RAPGEF2, LPXN, STARD7, QRSL1, MANBAL, AKAP11, TLR1, GDAP1, CEP15, DNAJC30, CANX, PHC1, PRPF40B, RNASEK, ADSS2, TAF6, ATOSB, ZNHIT2, NUDT2, GPR137C,
PAICS, SRC, IDH3G, ZBTB8B, PRAF2, TNFAIP1, LCA5, TAF1A, NDUFV1, SARNP, C16orf54, CCDC82, TAF5L, KIAA0930, ERAL1, MATK, GPC6, SLC15A4, LONRF1, PFDN4, SORL1, ATG9A, SNIP1, CHKB, PSD3,
ELF3, XRRA1, RASGRF1, AP1S3, DAGLB, SNX18, TUSC2, CFAP97, TMEM80, OXNAD1, HNRNPH3, CAMTA1, CFAP91, KIAA0513, ZNF691, ZC3H4, DPM3, CAAP1, COX14, MTERF3, PELI1, LMNA, VDAC2, IGF2BP3, NECTIN2,
MT1M, ZNF830, CCDC159, PURB, USP7, PKD2, CPSF4, MRGBP, MYO15A, APOA2, P2RY6, PADI4, SHROOM4, UTP20, PSMB1, EGR2, CEP72, BIRC2, TJP2, MNT, DNAAF19, NCOA7, SH2D2A, RECQL5, LPGAT1,
SMOC1, COG2, TUBE1, NUMA1, CAT, GMNC, CDK9, COX18, GOLGB1, TMEM184C, ZNF473, TRIM62, RPL31, DHX32, MAN1B1, SAMD10, CDS2, BTBD10, SSTR1, NOL10, N4BP1, SLC6A13, ABAT, CCNA2, RAB40C,
RAD54B, TEC, TTF2, RAG1, EIF3F, IFNLR1, AMBRA1, TBC1D8, GPR6, CCDC107, TMEM63A, GM2A, AVPI1, ITFG1, PTPRK, MID1IP1, ETF1, TRUB1, SEC23A, SEC31B, UBE2D3, CKB, RBBP8, PKN2, DHX58,
TMEM91, MOGAT1, NOP10, OCLN, ZDHHC17, CAPN7, DESI1, PBLD, PHLDB2, SLITRK5, DYSF, SPRYD7, ATP5MJ, SIPA1L1, SDHAF1, ZNF385C, DCPH1, TTR, RTL8C, SCAND1, DNAH7, MTA1, SPACA6, HNRNPUL1, ZNF445,
FANCC, ERBIN, HAUS8, COCH, PTCH1, NAGS, PPIA, GPSM1, TM4SF18, STX18, COPS2, MPI, EPPK1, CEBPZOS, COQ2, CPLX3, S100A1, ARL4C, RPL36A, EMP2, MEI1, B3GALT4, POU2AF1, ASAH1, ZNF853,
DDX5, AGA, DCAF16, VCPIP1, HOOK3, TSGA10, PSRC1, RAB31, DLGAP5, C1D, MICU3, PNMT, ENDOD1, PTPN6, COG1, VAMP1, CYB561D1, MALRD1, SEC61G, CISD2, LZTS3, KIF5B, TRIM40, ACVR1C, DDB2,
THYN1, SLC35F5, ACTB, TTC4, WAPL, CLTB, NLRP14, GAR1, MRNIP, H2BC11, ACTL10, ZNF710, ZSCAN32, STARD10, TMEM41B, TDG, IRF2BP2, CRY1, ZC3HAV1L, PRDM15, FBH1, TESK2, CYP4F12, TBL1XR1, CDK13,
SLC20A2, SNU13, MT2A, TMEM139, SLC2A10, IQUB, ENTPD6, KNOP1, ADRA2C, PHF14, ADH5, FOSL2, CCT3, MIER1, GNPTG, KCMF1, C2orf42, MON1A, PLEKHH1, RRP36, TLCD3A, MRE11, RSBN1L, CCSER1, KCNMA1,
COX7B, RGS6, SYNJ2BP, TEPSIN, MAPK8IP3, CHCHD7, HIP1R, PARG, PHYKPL, OLFML3, NECAB3, ANKRD11, SMARCA4, XRN1, SEMA7A, TRIP10, TBC1D15, DROSHA, ERRFI1, DHX8, ZDHHC24, PI4KB, DHX34, TOMM40, FCSK,
EFCAB13, ALAS1, SLC35A5, MYO15B, NUP214, LRRC37B, GIPR, BUB1, BPNT2, NOP58, PPIH, ANKHD1-EIF4EBP3, OCIAD1, C1orf52, SELENOO, WDPCP, CCDC110, MTHFR, TRBJ2-3, ATG2B, ZNF563, MTNAP1, HEG1, LRP3, B3GNT5,
AMD1, CST6, MT-CO3, IL23A, WDR76, MDP1, MFSD8, PPP1R3E, MPV17L2, FREM2, SPATA7, MST1, IRF2BP1, PRPSAP2, GLT8D1, ACTR5, LMBR1, ARMC10, PIGB, LENG8, GTF3C3, CLSTN1, LPAR6, IRF9, NBR1,
ACSL1, USP10, BRWD3, NAPB, PI16, GRINA, IFT20, VPS8, HSD17B4, REXO2, RBM6, TSACC, TIRAP, CELF3, NADK, ZNF548, TNS1, POP5, PCID2, NF1, RAB5IF, PLRG1, RPH3A, SPATA12, MTURN,
RASL10B, PEBP1, TMPRSS11D, QSOX1, NEK7, CRLS1, HAVCR2, MAPK11, ZNF785, EFCAB14, PHKA2, FGFR2, CHD7, MIEF1, PAH, ANKRD36B, MBOAT1, SLC25A5, PCSK4, MYO18A, RASSF4, ARAF, DPY19L3, TOMM5, KRTAP9-6,
PCYOX1L, RHEX, PROSER2, PCYOX1, UQCR10, BLTP1, SCYL1, SKAP1, CASP7, HS6ST1, CEPT1, IL17B, PLAAT2, SF3B4, SOS1, CHMP2B, ID1, CD55, ABCF1, HNMT, ELOVL6, ENOX2, TTC39B, RPUSD2, BANF1,
RPRML, AGPS, BAG1, PSMB8, VMA22, CASP9, GNB5, SPAG1, NLGN1, MT-CO1, FAN1, ZNF568, ZNF441, AIFM2, PLEKHJ1, UNC50, ERO1B, GNPAT, PROSER3, PLEKHA5, RUFY1, POLR2A, PTPRN, DLAT, ADAMTS4,
KLHL26, SRD5A1, ARMC1, MTFR1, ENTPD2, N4BP2, AMER3, PTGR1, TRAFD1, NQO1, CEP192, CIMAP2, ZNF140, SAMD3, EHHADH, RAB9A, EXTL2, SLC48A1, BTG1, SPSB2, SNRPE, TPRN, SSBP4, HPF1, SMCR8,
EDN2, EDEM1, ATF1, SURF4, TMED2, SEC24A, HRH1, VPS51, PTX3, NSMCE2, COX20, ZSCAN10, EXOC2, GJD3, ZGPAT, JAGN1, LRRCC1, HPDL, CEP57L1, CRABP2, IQSEC1, PMPCB, RFFL, CNGA4, NMBR,
TUBD1, RETREG3, GNAT2, SNX3, NCK1, SHC2, REXO1, ALG14, ADH1B, MED26, ZNF256, TM9SF4, NCBP2AS2, P3H1, C1orf105, ZNF724, GK, CDS1, ZNF850, GALNT2, SLX9, SPATA17, SAA4, MFAP2, HNRNPR,
ANKFY1, NOP56, SYMPK, AP4B1, EXPH5, SMG7, LPCAT4, FRYL, SLC16A3, KIAA0232, ZNF254, ZNF562, ZNF510, PDF, RNH1, DOP1B, MED20, WNK1, THUMPD3, CFAP119, ATP6V1F, TIPRL, SPAG17, FKBP2, EDRF1,
KIAA1614, GPR68, MFAP3, ARK2N, RASL10A, TMEM82, LONP1, TNFSF4, GPR78, DRC4, CENPM, NR6A1, TAOK1, BYSL, ZBTB49, PIWIL2, C2orf69, PDCD2, PPP1R42, PRSS35, TELO2, TIMM29, PDLIM1, CEP19, DMXL1,
BSN, PMAIP1, RHOA, MPP3, DDX17, LASP1, XPO6, FHIP1A, ANKS3, SELENOT, SLC17A6, RWDD2A, SRSF8, TRNAU1AP, POLR2I, ARL16, ARHGEF18, ECHDC1, PCGF1, INO80B-WBP1, CYP27A1, IVL, TNNT1, ARF6, FAXDC2,
ZNF827, CERCAM, ADORA2A, BCL2L11, SHH, CLMB, MCM7, LIPG, SPIN3, CPAMD8, RITA1, DTX4, MARCHF4, WNK4, PPP1R8, SFTA2, EBF4, RPAP1, MCPH1, BAZ1B, GRIN1, ZEB1, NDUFA8, CDC34, PRTG,
SLC38A10, ILF2, ZNF841, NARS2, EML1, ZNF260, ANKRD37, DLX6, ARMC8, EIF4EBP2, ZAP70, MTCP1, FNBP1L, ARHGAP42, SLC25A29, GASK1B, SPATS2L, RUFY2, TCEA1, RGS10, SIX5, ZNF391, SAMD4B, NCOA4, RBM43,
A4GALT, XPO7, PI4K2B, CAVIN2, CHDH, TESC, CENPT, CPPED1, DNAJC25-GNG10, CHMP5, FN1, ULK3, PLBD2, PTPRA, PRORP, CFAP99, KRABD5, ADD1, ZNF319, PFKP, ZNRF2, PELP1, IFT56, ATPAF1, SLC17A5
